Gastrointestinal complications
Homo sapiens, Enrichr library PheWeb 2019

Set type: genes mapped to variants associated with a trait
Resource: http://pheweb.sph.umich.edu/

Genes (12):
- NAV3 (neuron navigator 3)
- AC079602.1
- INO80D (INO80 complex subunit D)
- RASSF8 (Ras association domain family member 8)
- PSMG1 (proteasome assembly chaperone 1)
- PSMG2 (proteasome assembly chaperone 2)
- PDLIM4 (PDZ and LIM domain 4)
- TOX (thymocyte selection associated high mobility group box)
- SMCO2 (single-pass membrane protein with coiled-coil domains 2)
- P4HA2 (prolyl 4-hydroxylase subunit alpha 2)
- SMARCA4 (SWI/SNF related BAF chromatin remodeling complex subunit ATPase 4)
- ZBTB7C (zinc finger and BTB domain containing 7C)
